Organism: Homo sapiens
Source: Harmonizome dataset GO Biological Process Annotations 2023
Set type: biological process
Association: gene-biological process associations from curated gene annotations
Measurement: association by literature curation

Genes (7):
- AK5 (adenylate kinase 5)
- CTPS2 (CTP synthase 2)
- DHODH (dihydroorotate dehydrogenase (quinone))
- UMPS (uridine monophosphate synthetase)
- CTPS1 (CTP synthase 1)
- CMPK1 (cytidine/uridine monophosphate kinase 1)
- CAD (carbamoyl-phosphate synthetase 2, aspartate transcarbamylase, and dihydroorotase)

Set: pyrimidine ribonucleotide biosynthetic process
The chemical reactions and pathways resulting in the formation of a pyrimidine ribonucleotide, a compound consisting of nucleoside (a pyrimidine base linked to a ribose sugar) esterified with a phosphate group at either the 3' or 5'-hydroxyl group of the sugar. (Gene Ontology, GO_0009220)
Link: http://amigo.geneontology.org/amigo/term/GO_0009220
